# O,O-diethyl O-3,5,6-trichloro-2-pyridyl phosphate

Organism: Homo sapiens
Source: Harmonizome dataset CTD Gene-Chemical Interactions
Set type: chemical
Association: gene-chemical associations by manual literature curation
Measurement: association by literature curation

Genes (20):
ACHE ALB APEH BCHE CES1 CHRM2 CNR1 CYP1A1 CYP2B6 ESR1 FAAH GAP43 GRK2 MGLL NCEH1 NEFH PNPLA6 PON1 RELN TF

Link: http://ctdbase.org/detail.go?type=chem&acc=C009618
